Organism: Drosophila melanogaster
Source: FlyBase gene groups

Members (4):
klg, CG34353, wrapper, CG7166

Gene group: Klingon subfamily of wirins (KLG)
Identifier: FBgg0001382
Parent terms: subgroup of Transmembrane receptors (TM-R); subgroup of Wirins (WRN)
